microRNA set: positive regulation of CD4-positive, CD25-positive, alpha-beta regulatory T cell differentiation involved in immune response (GO:0032834)
Species: Mus musculus
Database: miEAA, GO Annotations indirect mature

microRNAs (2):
- mmu-miR-125a-5p
- mmu-miR-146a-5p
